microRNA set: GUCUUCU
Species: Homo sapiens
Database: miEAA, miRBase Seed family mature

microRNAs (1):
hsa-miR-6740-3p
